Organism: Canis lupus familiaris
Source: Gene Ontology annotations
Aspect: cellular component
Evidence codes: IBA biological aspect of ancestor; IEA electronic annotation; ISS sequence or structural similarity

Genes annotated directly (6):
- PIWIL2 (piwi like RNA-mediated gene silencing 2): located in, IEA
- TDRD5 (tudor domain containing 5): located in, ISS
- ASZ1 (ankyrin repeat, SAM and basic leucine zipper domain containing 1): is active in, IBA | located in, IEA
- TDRKH (tudor and KH domain containing): located in, IEA
- ANKRD34C (ankyrin repeat domain 34C): is active in, IBA
- TDRD1 (tudor domain containing 1): located in, IEA

GO term: pi-body
A P granule that contains the PIWIL2-TDRD1 module, a set of proteins that act in the primary piRNA pathway. The pi-body corresponds to the cementing material between mitochondria found in gonocytes.
Identifier: GO:0071546
Synonyms: intermitochondrial cement
Parent terms: is a P granule
